Organism: Aspergillus nidulans FGSC A4
Source: Gene Ontology annotations
Aspect: biological process
Evidence codes: IBA biological aspect of ancestor; IEA electronic annotation

Genes annotated directly (3):
- ANIA_00253 (DNA topoisomerase 1): involved in, IEA
- ANIA_03451 (condensin subunit YCS4): involved in, IEA
- hhoA: involved in, IBA

Further genes annotated to more specific terms (7):
ANIA_00326 ANIA_04265 ANIA_05899 ANIA_07048 ANIA_08056 cdcA smc4

GO term: chromosome condensation
The progressive compaction of dispersed interphase chromatin into threadlike chromosomes prior to mitotic or meiotic nuclear division, or during apoptosis, in eukaryotic cells.
Identifier: GO:0030261
Synonyms: eukaryotic chromosome condensation; nuclear chromosome condensation
Parent terms: is a chromosome organization
Child terms with annotated genes: mitotic chromosome condensation (8); meiotic chromosome condensation (1); rDNA chromatin condensation (2)
